Transcription factor: ZFP30 (ZFP30 zinc finger protein)
Species: Homo sapiens
Database: TransmiR v3, ChIP-seq

Level 1: binding at a predicted promoter (4):
- hsa-mir-10396a
- hsa-mir-12136
- hsa-mir-1275
- hsa-mir-3648-2

Level 2: binding at a promoter supported by high-throughput data (1):
hsa-mir-612
